Organism: Homo sapiens
Source: Enrichr library BioPlex 2017
Set type: proteins that physically interact with the named protein or belong to its complex
Resource: http://bioplex.hms.harvard.edu/

Genes (10):
- LGALS3BP (galectin 3 binding protein)
- BTRC (beta-transducin repeat containing E3 ubiquitin protein ligase)
- MZT1 (mitotic spindle organizing protein 1)
- TUBG2 (tubulin gamma 2)
- PRICKLE3 (prickle planar cell polarity protein 3)
- TXNDC12 (thioredoxin domain containing 12)
- ZNF785 (zinc finger protein 785)
- IQCN (IQ motif containing N)
- MZT2B (mitotic spindle organizing protein 2B)
- TUBGCP5 (tubulin gamma complex component 5)

Gene list: TUBGCP6
